gga-miR-6658-3p
Gallus gallus, miRDB v6.0

Method: targets predicted by MirTarget, scored from 50 to 100; a score above 80 is most likely real

Predicted targets, score 90 to 100 (3):
ATF7IP FHL2 PIN1

Transcript models since retired from RefSeq, score 80 or more (4):
XM_004938514, XM_015277926, XM_015277927, XM_416924
